Organism: Danio rerio
Source: Gene Ontology annotations
Aspect: molecular function
Evidence codes: IBA biological aspect of ancestor; IEA electronic annotation

Genes annotated directly (2):
- epoa: enables, IEA; IBA
- epob: enables, IEA; IBA

GO term: erythropoietin receptor binding
Binding to an erythropoietin receptor.
Identifier: GO:0005128
Parent terms: is a cytokine receptor binding
